Organism: Rattus norvegicus
Source: Rat Genome Database disease ontology annotations
Evidence codes: ISO sequence orthology; ISS sequence or structural similarity

Genes annotated directly (1):
- Anapc7 (anaphase promoting complex subunit 7): ISO from OMIM; ISO from ClinVar PMID:25741868; ISS from MouseDO

Disease: Ferguson-Bonni neurodevelopmental syndrome
A syndromic intellectual disability characterized by global developmental delay, impaired intellectual development, and hypotonia with early motor delay that has material basis in homozygous mutation in the ANAPC7 gene on chromosome 12q24.
Identifier: DOID:0070677
Synonyms: FERBON
Parent terms: is a autosomal recessive disease; is a syndromic intellectual disability; is a Muscle Hypotonia
